# hereditary spastic paraplegia 77

Organism: Xenopus laevis
Source: Alliance of Genome Resources disease annotations
Evidence codes: IEA electronic annotation

A hereditary spastic paraplegia that has material basis in mutation in the FARS2 gene on chromosome 6p25.

Associated genes (1):
- fars2.L (phenylalanyl-tRNA synthetase 2, mitochondrial L homeolog): implicated via orthology, IEA based on FARS2 (Hsa)

Identifier: DOID:0110822
Synonyms: autosomal recessive spastic paraplegia 77; SPG77
Parent terms: is a autosomal recessive disease; is a hereditary spastic paraplegia
